Organism: Homo sapiens
Source: Enrichr library lncHUB lncRNA Co-Expression
Set type: genes whose expression correlates most with the named gene across public RNA-seq samples
Resource: https://amp.pharm.mssm.edu/lnchub/

Genes (100):
- UBE3D (ubiquitin protein ligase E3D)
- NAMPT (nicotinamide phosphoribosyltransferase)
- GPR52 (G protein-coupled receptor 52)
- CXCL5 (C-X-C motif chemokine ligand 5)
- MAP3K2 (mitogen-activated protein kinase kinase kinase 2)
- SPMIP2 (sperm microtubule inner protein 2)
- KDM7A (lysine demethylase 7A)
- PRSS48 (serine protease 48)
- TAS2R50 (taste 2 receptor member 50)
- C5orf58 (chromosome 5 open reading frame 58)
- ATP13A3 (ATPase 13A3)
- ADAM20 (ADAM metallopeptidase domain 20)
- LIN7C (lin-7 cell polarity scaffold C)
- SPDYE16 (speedy/RINGO cell cycle regulator family member E16)
- HERC4 (HECT and RLD domain containing E3 ubiquitin protein ligase 4)
- ANKRD61 (ankyrin repeat domain 61)
- CD200R1L (CD200 receptor 1 like)
- EBLN2 (endogenous Bornavirus like nucleoprotein 2)
- KLRD1 (killer cell lectin like receptor D1)
- ARHGAP5 (Rho GTPase activating protein 5)
- TAS2R4 (taste 2 receptor member 4)
- SLC9C1 (solute carrier family 9 member C1)
- PHC3 (polyhomeotic homolog 3)
- ZNF460 (zinc finger protein 460)
- SUGT1 (SGT1 assembly cochaperone of MIS12 kinetochore complex)
- GK3 (glycerol kinase 3)
- TREML4 (triggering receptor expressed on myeloid cells like 4)
- DIP2C-AS1 (DIP2C antisense RNA 1)
- CXCL8 (C-X-C motif chemokine ligand 8)
- PLEKHA3 (pleckstrin homology domain containing A3)
- RC3H1 (ring finger and CCCH-type domains 1)
- NABP1 (nucleic acid binding protein 1)
- N4BP2L2 (NEDD4 binding protein 2 like 2)
- ANKRD36C (ankyrin repeat domain 36C)
- SLC60A2 (solute carrier family 60 member 2)
- TAS2R46 (taste 2 receptor member 46)
- AGO2 (argonaute RISC catalytic component 2)
- LDHAL6B (lactate dehydrogenase A like 6B)
- NUP58 (nucleoporin 58)
- TAS2R13 (taste 2 receptor member 13)
- SPINT4 (serine peptidase inhibitor, Kunitz type 4)
- VMP1 (vacuole membrane protein 1)
- INTS6 (integrator complex subunit 6)
- PBOV1 (prostate and breast cancer overexpressed 1)
- ZNF267 (zinc finger protein 267)
- LPP (LIM domain containing preferred translocation partner in lipoma)
- PTBP3 (polypyrimidine tract binding protein 3)
- USP45 (ubiquitin specific peptidase 45)
- GPR82 (G protein-coupled receptor 82)
- TOR1AIP2 (torsin 1A interacting protein 2)
- FPR2 (formyl peptide receptor 2)
- CHORDC1 (cysteine and histidine rich domain containing 1)
- CCDC14 (coiled-coil domain containing 14)
- SUMO4 (small ubiquitin like modifier 4)
- FSIP2 (fibrous sheath interacting protein 2)
- GPR18 (G protein-coupled receptor 18)
- CDR1 (cerebellar degeneration related 1)
- MXD1 (MAX dimerization protein 1)
- DGKH (diacylglycerol kinase eta)
- ADAT2 (adenosine deaminase tRNA specific 2)
- INO80D (INO80 complex subunit D)
- C11orf65 (chromosome 11 open reading frame 65)
- SPDYE5 (speedy/RINGO cell cycle regulator family member E5)
- LSMEM1 (leucine rich single-pass membrane protein 1)
- DSPP (dentin sialophosphoprotein)
- OCLM
- GDAP2 (ganglioside induced differentiation associated protein 2)
- TAS2R31 (taste 2 receptor member 31)
- IL1B (interleukin 1 beta)
- SPDYE2 (speedy/RINGO cell cycle regulator family member E2)
- SLC30A7 (solute carrier family 30 member 7)
- ATXN1 (ataxin 1)
- ARL5B (ARF like GTPase 5B)
- HYCC2 (hyccin PI4KA lipid kinase complex subunit 2)
- HAPSTR1 (HUWE1 associated protein modifying stress responses)
- WFDC13 (WAP four-disulfide core domain 13)
- SFT2D2 (SFT2 domain containing 2)
- ZNF451 (zinc finger protein 451)
- FNDC3B (fibronectin type III domain containing 3B)
- GCNT7 (glucosaminyl (N-acetyl) transferase family member 7)
- NOTCH2NLA (notch 2 N-terminal like A)
- INHBA (inhibin subunit beta A)
- RASA2 (RAS p21 protein activator 2)
- LCOR (ligand dependent nuclear receptor corepressor)
- SPDYE1 (speedy/RINGO cell cycle regulator family member E1)
- TAS2R19 (taste 2 receptor member 19)
- GK (glycerol kinase)
- PHF20L1 (PHD finger protein 20 like 1)
- POU5F2 (POU domain class 5, transcription factor 2)
- TVP23C (trans-golgi network vesicle protein 23 homolog C)
- OR13H1 (olfactory receptor family 13 subfamily H member 1)
- CLEC5A (C-type lectin domain containing 5A)
- NFAT5 (nuclear factor of activated T cells 5)
- RNF149 (ring finger protein 149)
- TAF1D (TATA-box binding protein associated factor, RNA polymerase I subunit D)
- TYW5 (tRNA-yW synthesizing protein 5)
- PUS7L (pseudouridine synthase 7 like)
- TAS2R30 (taste 2 receptor member 30)
- DDX60L (DExD/H-box 60 like)
- WDR74 (WD repeat domain 74)

Gene list: GK-IT1
